Organism: Mus musculus
Source: miEAA, miRPathDB GO Biological process mature

microRNAs (3):
- mmu-miR-186-5p
- mmu-miR-142a-5p
- mmu-miR-33-5p

microRNA set: activation of MAPK activity
